# positive regulation of triglyceride metabolic process

Organism: Rattus norvegicus
Source: Gene Ontology annotations
Aspect: biological process
Evidence codes: IDA direct assay; IEA electronic annotation; ISO sequence orthology

Any process that increases the frequency, rate or extent of the chemical reactions and pathways involving triglyceride, any triester of glycerol.

Genes annotated directly (5):
- Apoh (apolipoprotein H): involved in, ISO
- Cd36 (CD36 molecule): involved in, IDA PMID:23099442
- Cd36l1 (CD36 molecule like 1): involved in, IDA PMID:23099442
- Ldlr (low density lipoprotein receptor): involved in, IEA
- LOC134486712 (platelet glycoprotein 4-like): involved in, IDA PMID:23099442

Further genes annotated to more specific terms (27):
Abhd5, Acsl5, Apoa4, Apoa5, Apoc2, Apoc3, Cnep1r1, Ctdnep1, Daglb, Dgat1, Dgat2, Fgf21, Gpam, Gpld1, Kat5, Mfsd2a, Nr1h2, Nr1h3, Plin5, Pnpla2, Prkaca, Rgn, Scarb1, Sirt1, Slc27a1,
Srebf1, Tcf7l2

Identifier: GO:0090208
Parent terms: is a positive regulation of lipid metabolic process; is a regulation of triglyceride metabolic process
Regulates: positively regulates triglyceride metabolic process
Child terms with annotated genes: positive regulation of triglyceride biosynthetic process (19); positive regulation of triglyceride catabolic process (11)
